TTN (Homo sapiens): relations recorded in MSigDB transcription factor motif sets

TTN has its expression controlled by CEBPA; DDIT3; FOXO4; GATA1; LEF1; MEF2A; MEIS1; MYOD1; PAX4; TAL1; TCF3; TCF4; TEF; TP53.